Organism: Mus musculus
Source: DoRothEA
Confidence scale: A (highest, curated) to E (lowest, predicted from motifs or co-expression)

Confidence C, positive mode of regulation (51):
- Arhgef3 (Rho guanine nucleotide exchange factor 3)
- Lhfpl2 (lipoma HMGIC fusion partner-like 2)
- Zpld1 (zona pellucida like domain containing 1)
- Dmd (dystrophin, muscular dystrophy)
- Gck (glucokinase)
- Qtman (queuosine-tRNA mannosyltransferase)
- Dst (dystonin)
- Tcf4 (transcription factor 4)
- Daam1 (dishevelled associated activator of morphogenesis 1)
- Fryl (FRY like transcription coactivator)
- Lmo1 (LIM domain only 1)
- Slc8a1 (solute carrier family 8 (sodium/calcium exchanger), member 1)
- Ada (adenosine deaminase)
- Pcnx2 (pecanex homolog 2)
- Bcr (BCR activator of RhoGEF and GTPase)
- Bach2 (BTB and CNC homology, basic leucine zipper transcription factor 2)
- Fto (FTO alpha-ketoglutarate dependent dioxygenase)
- Nav2 (neuron navigator 2)
- Ins2 (insulin II)
- Runx1 (runt related transcription factor 1)
- Syne2 (spectrin repeat containing, nuclear envelope 2)
- Chn2 (chimerin 2)
- Macrod2 (mono-ADP ribosylhydrolase 2)
- Ins1 (insulin I)
- Arhgap42 (Rho GTPase activating protein 42)
- Arhgef28 (Rho guanine nucleotide exchange factor 28)
- Fam107b (family with sequence similarity 107, member B)
- Nedd4l (neural precursor cell expressed, developmentally down-regulated gene 4-like)
- Dyrk1a (dual-specificity tyrosine phosphorylation regulated kinase 1a)
- Sorbs1 (sorbin and SH3 domain containing 1)
- Mbnl2 (muscleblind like splicing factor 2)
- Dym (dymeclin)
- Xxylt1 (xyloside xylosyltransferase 1)
- Syne1 (spectrin repeat containing, nuclear envelope 1)
- Pld1 (phospholipase D1)
- Dync1i1 (dynein cytoplasmic 1 intermediate chain 1)
- Tenm4 (teneurin transmembrane protein 4)
- Prkch (protein kinase C, eta)
- Rbfox3 (RNA binding protein, fox-1 homolog (C. elegans) 3)
- Ralgapa2 (Ral GTPase activating protein, alpha subunit 2 (catalytic))
- Carmil1 (capping protein regulator and myosin 1 linker 1)
- Glis3 (GLIS family zinc finger 3)
- Myt1l (myelin transcription factor 1-like)
- Usp6nl (USP6 N-terminal like)
- Gabrb3 (GABRB3, gamma-aminobutyric acid type A receptor subunit beta 3)
- Itpr2 (inositol 1,4,5-triphosphate receptor 2)
- Cmip (c-Maf inducing protein)
- Mtus2 (microtubule associated tumor suppressor candidate 2)
- Hnf4a (hepatic nuclear factor 4, alpha)
- Nbas (neuroblastoma amplified sequence)
- Rtn1 (reticulon 1)

Transcription factor: Pdx1 (pancreatic and duodenal homeobox 1)
